GO term: chemorepulsion of branchiomotor axon
Species: Mus musculus
Database: Gene Ontology annotations
Description: The process in which a branchiomotor neuron growth cone is directed to a specific target site in response to a repulsive chemical cue. Branchiomotor neurons are located in the hindbrain and innervate branchial arch-derived muscles that control jaw movements, facial expression, the larynx, and the pharynx.
Identifier: GO:0021793
Synonyms: negative chemotaxis of branchiomotor axon
Parent terms: is a chemorepulsion of axon; part of branchiomotor neuron axon guidance
Aspect: biological process
Evidence codes: IMP mutant phenotype

Genes annotated directly (1):
- Plxna4 (plexin A4): acts upstream of or within, IMP PMID:15814794
